Organism: Homo sapiens
Source: Harmonizome dataset GeneRIF Biological Term Annotations
Set type: biological term
Association: gene-biological term associations from literature-supported statements describing functions of genes
Measurement: association by literature curation

Genes (170):
ABR, ABRA, ADH5, ADORA2B, AFDN, AHR, ALKBH4, ALPK1, ALPP, ANG, ANTXR2, APEX1, APOBEC3G, APP, AR, ARHGEF7, ARRB1, ARRB2, ATF6, ATOX1, ATR, AXL, CA2, CASP1, CAV1,
CBS, CD207, CDC37, CDK9, CEBPB, CFTR, CNR2, COMT, COPS5, CORO1B, CPSF6, CSK, CSNK2A1, CSNK2B, CTLA4, CTNND1, CXCL12, DNASE1, E2F1, EBF1, EPB41, ERBB4, ESR1, ETF1, F2,
FANCD2, FEN1, FHOD1, FOXO4, FXN, FZR1, GABPA, GABRA2, GJA1, GLRA1, GRK2, HIF1A, HNF4A, HNRNPA1, HOXC6, IL6, IRX2-DT, ITGAV, ITGB3, JAK2, JUN, KAT2A, KAT2B, KIF1B, KMT2C,
KMT2D, KMT5A, MAPK14, MCM10, MCM7, MDM2, MECP2, MIR142, MIR494, MMP26, MMP9, MTA1, MXD1, MYC, NEDD8, NEWENTRY, NFKB1, NGB, NHERF1, NPLOC4, NR1H3, NR3C2, NUB1, P2RX1, PARN,
PAWR, PCM1, PDE3B, PDE4D, PHLPP1, PHLPP2, PIP5K1A, PLD2, PLK1, POLB, PPARGC1A, PRNP, PSEN1, PSME3, PTGS2, RAB5B, RAC1, RAPGEF3, RELA, REV1, RHO, RHOA, RINT1, RPGR, RPL11,
RXRA, S100A9, SDC3, SEPTIN2, SETD7, SHH, SLC9A1, SMARCA4, SNAR-E, SNCA, SNRNP70, SNX9, SOD1, SOS1, SPARC, SPP1, SPTBN2, SRSF1, STAT1, STAT3, TBXA2R, TEK, TFDP3, TH, THBD,
TJP1, TNNC1, TNNT2, TOP1MT, TOP2A, TP53, TP63, TRIP6, U2AF2, UFD1, VAV2, VCP, VEGFA, VIM, VWF, WNT11, XRCC1, XRCC6, YWHAZ, ZNF593

Gene set: coordination
